Cell type: Hematopoietic cell, Embryo
Species: Homo sapiens
Database: CellMarker 2.0
Cell Ontology: CL:0000988
Papers: Characterization and generation of human definitive multipotent hematopoietic stem/progenitor cells. Cell discovery 2020 (PMID 33298886) | Mapping human haematopoietic stem cells from haemogenic endothelium to birth. Nature 2022 (PMID 35418685)
Tissue: Embryo
Condition: normal

Marker genes (4):
- CDH5 (cadherin 5): experiment (PMID 35418685)
- PTPRC (protein tyrosine phosphatase receptor type C): experiment (PMID 35418685)
- RUNX1 (RUNX family transcription factor 1): experiment (PMID 33298886, 35418685)
- SPI1 (Spi-1 proto-oncogene): experiment (PMID 33298886)
